# normal histone H3-K9 methylation at subtelomeric heterochromatin during vegetative growth

Organism: Schizosaccharomyces pombe
Source: PomBase single-locus phenotype annotations

A cellular process phenotype observed in the vegetative growth phase of the life cycle in which the methylation of lysine at position 9 of histone H3 in subtelomeric regions is normal (i.e. indistinguishable from wild type).

Genes whose perturbation gives this phenotype (3):
- raf1 (CLRC ubiquitin ligase complex WD repeat subunit Raf1/Dos1): raf1-R576H (amino_acid_mutation, Overexpression, Chromatin immunoprecipitation experiment) PMID:41501458
- erh1 (protein erh1): erh1delta (deletion, Chromatin immunoprecipitation experiment) PMID:26942678
- mit1 (SHREC complex ATP-dependent chromatin remodeller Mit1): mit1delta (deletion, Chromatin immunoprecipitation experiment) PMID:24662054

Identifier: FYPO:0005864
Synonyms: normal histone H3-K9 methylation at subtelomere during vegetative growth; normal histone H3K9me at subtelomeric heterochromatin during vegetative growth; normal subtelomeric histone H3-K9 methylation during vegetative growth
Parent terms: is a normal histone H3-K9 methylation during vegetative growth
